Disease: cerebral cavernous malformation 2
Species: Mus musculus
Database: Rat Genome Database disease ontology annotations
Description: A cerebral cavernous malformation that has material basis in mutation in the CCM2 gene on chromosome 7p13.
Identifier: DOID:0060670
Synonyms: CCM2; CCM2-related condition; CCM2-related disorders; cerebral cavernous malformations 2
Parent terms: is a autosomal dominant disease; is a intellectual disability; is a Familial Cerebral Cavernous Malformation; is a Micrognathism
Evidence codes: IAGP association of genotype and phenotype; ISO sequence orthology

Genes annotated directly (1):
- Ccm2 (cerebral cavernous malformation 2): IAGP from MouseDO; ISO from CTD; ISO from OMIM; 1 more
